Organism: Homo sapiens
Source: miEAA, miRBase Cluster precursor

microRNAs (2):
- hsa-mir-6846
- hsa-mir-6847

microRNA set: chr8 144057321 144079942
